Organism: Caenorhabditis elegans
Source: Alliance of Genome Resources disease annotations
Evidence codes: IEA electronic annotation

Associated genes (1):
- bet-1 (Bromodomain-containing protein bet-1): implicated via orthology, IEA based on BRD2 (Hsa)

Further genes annotated to more specific terms (15):
xpd-1, uvs-1, xpf-1, csa-1, xpa-1, csb-1, F53H4.6, unc-112, ddb-1, polh-1, gtf-2H5, xpc-1, ercc-1, xpg-1, xpb-1

Disease: photosensitivity disease
Abnormal responses to sunlight or artificial light due to extreme reactivity of light-absorbing molecules in tissues. It refers almost exclusively to skin photosensitivity, including sunburn, reactions due to repeated prolonged exposure in the absence of photosensitizing factors, and reactions requiring photosensitizing factors such as photosensitizing agents and certain diseases. With restricted reference to skin tissue, it does not include photosensitivity of the eye to light, as in photophobia or photosensitive epilepsy.
Identifier: DOID:3159
Synonyms: actinic dermatitis; Actinic Reticuloid Syndrome; Actinic Reticuloid Syndromes; Chronic Actinic Dermatitis; Photodermatitis; Photosensitivity Disorder
Parent terms: is a dermatitis; is a skin disease
Child terms with annotated genes: xeroderma pigmentosum (11); UV-sensitive syndrome (4); Kindler syndrome (1); photosensitive trichothiodystrophy (3)
